# PMC5094076-12864 2016 3203 MOESM6 ESM.xlsx-Up-Gene 1

Organism: Homo sapiens
Source: Enrichr library Rummagene signatures
Set type: gene sets mined from supplementary tables of open-access papers
Resource: https://rummagene.com/

Labelled up (154):
RPA3, RFC5, PEG10, ORC1, SLC35G2, NCAPG2, NSD2, RYR1, C1S, APOBEC3D, KIF15, MCAM, ANKLE1, CCDC150, FADS1, IFITM1, ARHGAP19, NLRC5, DTL, APOBEC3F, PRDM13, MELK, MAT1A, FANCC, C1R,
NNT, DDX11, WDR76, HMGB2, MCM7, GLDC, RAD54L, PKN3, CENPW, CCNB2, UHRF1, IFITM3, PTPN7, KNTC1, APOBEC3H, PKMYT1, SAPCD2, CENPH, KLF12, FBXO5, CBX5, DEK, CENPF, SMC2, ALG10,
SLC26A2, VRK1, RFC4, CHAF1A, CDC25B, PM20D2, POLD1, HMGXB3, BRCA2, TMPO, XK, CKB, PCLAF, BARD1, TIMELESS, LMNB1, KRTCAP3, MCM4, RPP25, NDC1, DHFR2, E2F2, STMN1, CDKN3, DSCC1,
DHTKD1, PODXL2, MAD2L1, HLTF, RMI1, DUSP9, NEMP1, MEST, DDX12P, AMN, PLEKHG4, KLF9, DHFR, TRIM59, ALG10B, ARHGEF19, TCF19, CDC7, LAPTM4B, BRCA1, HMGN2, MCM3, RBL1, KHK, DDX11L8,
WEE1, TOPBP1, GINS1, SECTM1, TRIM47, CDC45, POLE2, CYP1B1, FANCD2, GINS2, CHEK1, HADH, CDC6, SYNGR3, DIS3L, MCM6, CSF1R, ATAD2, KLHL35, DSN1, RFC3, FBLN1, ATAD5, MCM2, ODC1,
DDIAS, SLC43A1, APOBEC3G, WDHD1, BCAT2, CENPU, PRIM1, SMC1B, KCNS3, DHRS13, MCM5, NPW, CDCA7, SSX2IP, HELLS, SLC1A4, GPAT2, SLC43A3, RRM1, RMI2, SMC4, NEURL1B, CDT1, CILP2, APOBEC3B,
DUT, NMU, FIGNL1, SHMT1

Study: PMC5094076
